Organism: Dictyostelium discoideum
Source: Gene Ontology annotations
Aspect: biological process
Evidence codes: IBA biological aspect of ancestor

Genes annotated directly: involved in, IBA (7):
- atg10 (autophagy protein 10)
- atg12 (autophagy protein 12)
- atg18 (WD repeat domain phosphoinositide-interacting family protein)
- atg3 (autophagy protein 3)
- DDB_G0277419 (hypothetical protein)
- DDB_G0282057 (hypothetical protein)
- wdr45l (WD repeat domain phosphoinositide-interacting protein 3)

GO term: glycophagy
The selective degradation of glycogen by macroautophagy.
Identifier: GO:0061723
Parent terms: is a glycogen catabolic process; is a macroautophagy
